Gene list: RNA metabolic process
Species: Homo sapiens
Database: Harmonizome dataset GO Biological Process Annotations 2023
Description: The cellular chemical reactions and pathways involving RNA, ribonucleic acid, one of the two main type of nucleic acid, consisting of a long, unbranched macromolecule formed from ribonucleotides joined in 3',5'-phosphodiester linkage. (Gene Ontology, GO_0016070)
Link: http://amigo.geneontology.org/amigo/term/GO_0016070
Set type: biological process
Association: gene-biological process associations from curated gene annotations
Measurement: association by literature curation

Genes (112):
- ADAR (adenosine deaminase RNA specific)
- FTO (FTO alpha-ketoglutarate dependent dioxygenase)
- RNASE1 (ribonuclease A family member 1, pancreatic)
- RBM5 (RNA binding motif protein 5)
- EXOSC5 (exosome component 5)
- HNRNPU (heterogeneous nuclear ribonucleoprotein U)
- NCBP1 (nuclear cap binding protein subunit 1)
- CTAG1A (cancer/testis antigen 1A)
- HNRNPF (heterogeneous nuclear ribonucleoprotein F)
- ANG (angiogenin)
- EXOSC6 (exosome component 6)
- HNRNPH1 (heterogeneous nuclear ribonucleoprotein H1)
- ATXN2L (ataxin 2 like)
- PCBP2 (poly(rC) binding protein 2)
- PABPC3 (poly(A) binding protein cytoplasmic 3)
- ADAD2 (adenosine deaminase domain containing 2)
- DDX54 (DEAD-box helicase 54)
- TENT2 (terminal nucleotidyltransferase 2)
- MTREX (Mtr4 exosome RNA helicase)
- AGO2 (argonaute RISC catalytic component 2)
- PAPOLG (poly(A) polymerase gamma)
- FASTKD1 (FASTK mitochondrial RNA regulator 1)
- ADAD1 (adenosine deaminase domain containing 1)
- EXOSC3 (exosome component 3)
- RBM39 (RNA binding motif protein 39)
- RNASET2 (ribonuclease T2)
- RNASEH2C (ribonuclease H2 subunit C)
- PAPOLA (poly(A) polymerase alpha)
- SIDT2 (SID1 transmembrane family member 2)
- ADARB2 (adenosine deaminase RNA specific B2 (inactive))
- RNASEH2A (ribonuclease H2 subunit A)
- PNPT1 (polyribonucleotide nucleotidyltransferase 1)
- TP53RK (TP53 regulating kinase)
- SUPV3L1 (Suv3 like RNA helicase)
- DEDD2 (death effector domain containing 2)
- AGO1 (argonaute RISC component 1)
- M1AP (meiosis 1 associated protein)
- ALKBH1 (alkB homolog 1, histone H2A dioxygenase)
- HNRNPK (heterogeneous nuclear ribonucleoprotein K)
- DNTTIP2 (deoxynucleotidyltransferase terminal interacting protein 2)
- EXOSC9 (exosome component 9)
- WDR74 (WD repeat domain 74)
- RNASEH1 (ribonuclease H1)
- MPHOSPH10 (M-phase phosphoprotein 10)
- HNRNPUL1 (heterogeneous nuclear ribonucleoprotein U like 1)
- DKC1 (dyskerin pseudouridine synthase 1)
- DHX8 (DEAH-box helicase 8)
- ISG20 (interferon stimulated exonuclease gene 20)
- ZNF830 (zinc finger protein 830)
- EXOSC2 (exosome component 2)
- PPP1R8 (protein phosphatase 1 regulatory subunit 8)
- DICER1 (dicer 1, ribonuclease III)
- HNRNPD (heterogeneous nuclear ribonucleoprotein D)
- EXOSC8 (exosome component 8)
- DDX24 (DEAD-box helicase 24)
- SETX (senataxin)
- RBMS2 (RNA binding motif single stranded interacting protein 2)
- RBM4 (RNA binding motif protein 4)
- SNRNP40 (small nuclear ribonucleoprotein U5 subunit 40)
- DUSP11 (dual specificity phosphatase 11)
- NOL9 (nucleolar protein 9)
- SYNCRIP (synaptotagmin binding cytoplasmic RNA interacting protein)
- FASTKD2 (FASTK mitochondrial RNA regulator 2)
- PRPF4 (pre-mRNA splicing tri-snRNP complex factor PRPF4)
- HNRNPL (heterogeneous nuclear ribonucleoprotein L)
- RNASE6 (ribonuclease A family member 6)
- AGO3 (argonaute RISC catalytic component 3)
- BICD1 (BICD cargo adaptor 1)
- LAGE3 (L antigen family member 3)
- ELAVL4 (ELAV like RNA binding protein 4)
- RBM6 (RNA binding motif protein 6)
- DIS3 (DIS3 exosome endoribonuclease and 3'-5' exoribonuclease)
- HNRNPH3 (heterogeneous nuclear ribonucleoprotein H3)
- PABPC4 (poly(A) binding protein cytoplasmic 4)
- DDX17 (DEAD-box helicase 17)
- RBMS1 (RNA binding motif single stranded interacting protein 1)
- NUDT3 (nudix hydrolase 3)
- IGHMBP2 (immunoglobulin mu DNA binding protein 2)
- PARN (poly(A)-specific ribonuclease)
- EXOSC1 (exosome component 1)
- DDX20 (DEAD-box helicase 20)
- RBM3 (RNA binding motif protein 3)
- PCBP3 (poly(rC) binding protein 3)
- RBFOX2 (RNA binding fox-1 homolog 2)
- FASTKD4 (FASTK mitochondrial RNA regulator 4)
- RNASEH2B (ribonuclease H2 subunit B)
- ZC3H12A (zinc finger CCCH-type containing 12A)
- ATXN2 (ataxin 2)
- RNASEL (ribonuclease L)
- RNASE3 (ribonuclease A family member 3)
- EXOSC10 (exosome component 10)
- DHX9 (DExH-box helicase 9)
- DDX39B (DExD-box helicase 39B)
- AGO4 (argonaute RISC component 4)
- DDX3X (DEAD-box helicase 3 X-linked)
- EXOSC4 (exosome component 4)
- RNGTT (RNA guanylyltransferase and 5'-phosphatase)
- THOC1 (THO complex subunit 1)
- RNASE2 (ribonuclease A family member 2)
- EXOSC7 (exosome component 7)
- ADARB1 (adenosine deaminase RNA specific B1)
- CELF2 (CUGBP Elav-like family member 2)
- CTAG2 (cancer/testis antigen 2)
- NOVA1 (NOVA alternative splicing regulator 1)
- DIS3L (DIS3 like exosome 3'-5' exoribonuclease)
- PABPN1 (poly(A) binding protein nuclear 1)
- RBPMS (RNA binding protein, mRNA processing factor)
- ATXN1 (ataxin 1)
- NUFIP1 (nuclear FMR1 interacting protein 1)
- DHX36 (DEAH-box helicase 36)
- XRN2 (5'-3' exoribonuclease 2)
- TFIP11 (tuftelin interacting protein 11)
